# biofilm formation: decreased

Organism: Nakaseomyces glabratus CBS 138
Source: Candida Genome Database phenotype annotations

The ability to form a layer on solid surfaces with or without other microorganisms.

Genes whose perturbation gives this phenotype (42):
- ADA2 (chromatin-binding transcription regulator ADA2): null, haploid, classical genetics PMID:36715154
- ADA3: null, haploid, classical genetics PMID:36715154
- AVO2 (Avo2p): null, haploid, large-scale survey, significant defects in biofilm formation PMID:24945925
- AWP12 (beta strand repeat-containing protein): null, haploid, classical genetics, at 24 hours on RPMI medium PMID:40973158
- AWP13 (AWP13): null, haploid, classical genetics, at 24 hours on RPMI medium PMID:40973158
- BCY1 (cAMP-dependent protein kinase regulatory subunit BCY1): null, haploid, large-scale survey, significant defects in biofilm formation PMID:24945925
- CCH1 (calcium channel protein CCH1): null, haploid, large-scale survey, significant defects in biofilm formation PMID:24945925
- CCW12 (Ccw12p): null, haploid, large-scale survey, significant defects in biofilm formation PMID:24945925
- CNB1 (calcineurin regulatory subunit B): null, haploid, large-scale survey, significant defects in biofilm formation PMID:24945925
- DCW1 (putative mannan endo-1,6-alpha-mannosidase): null, haploid, large-scale survey, significant defects in biofilm formation PMID:24945925
- EFG1 (Efg1p): null, haploid, classical genetics PMID:34285314
- EPA3 (EPA3): null, haploid, classical genetics PMID:30348666
- EPA6 (EPA6): null, haploid, classical genetics PMID:15686569
- GAS2 (1,3-beta-glucanosyltransferase): null, haploid, large-scale survey, significant defects in biofilm formation PMID:24945925
- GCN5 (histone acetyltransferase GCN5): null, haploid, classical genetics PMID:36715154
- GVI51_B00275 (uncharacterized protein): null, haploid, large-scale survey, significant defects in biofilm formation PMID:24945925
- HAA1 (Haa1p): null, haploid, classical genetics, at 24 hours on RPMI medium PMID:40973158
- ICS2 (Ics2p): null, haploid, classical genetics, at 6 hours on RPMI medium PMID:40973158; null, homozygous diploid, classical genetics, at 6 h on RPMI PMID:40973158
- INO80 (chromatin-remodeling ATPase INO80): null, haploid, classical genetics PMID:38632999
- MHP1 (Mhp1p): null, haploid, large-scale survey, significant defects in biofilm formation PMID:24945925
- MSS11 (Mss11p): null, haploid, classical genetics PMID:38239503
- PDR16 (phosphatidylinositol transporter): null, haploid, classical genetics, on untreated polystyrene 96-well plates PMID:23939632
- PGS1 (CDP-diacylglycerol--glycerol-3-phosphate 3-phosphatidyltransferase): null, haploid, classical genetics PMID:19330542
- PKH2 (serine/threonine protein kinase PKH2): null, haploid, large-scale survey, significant defects in biofilm formation PMID:24945925
- QDR2 (cation transporter): null, haploid, classical genetics PMID:31519064
- SED1 (Sed1p): null, haploid, classical genetics, at 6 hours on RPMI medium PMID:40973158
- SGF11 (SAGA histone acetyltransferase complex subunit SGF11): null, haploid, classical genetics PMID:37844959
- SLM2 (phosphatidylinositol 4,5-bisphosphate-binding protein): null, haploid, large-scale survey, significant defects in biofilm formation PMID:24945925
- SNF2 (SWI/SNF catalytic subunit SNF2): null, haploid, classical genetics PMID:38632999; null, haploid, classical genetics PMID:22426249
- SNF6 (Snf6p): null, haploid, classical genetics PMID:22426249
- STE12: null, haploid, classical genetics PMID:39475321
- SUS1 (Sus1p): null, haploid, classical genetics PMID:37844959
- SWR1 (chromatin-remodeling protein SWR1): null, haploid, classical genetics PMID:38632999
- SYN8 (syntaxin): null, haploid, classical genetics PMID:33644045
- TEC1 (Tec1p): null, haploid, classical genetics PMID:34285314
- TOS6 (Tos6p): null, haploid, large-scale survey, significant defects in biofilm formation PMID:24945925
- TPO1_2 (MFS transporter): null, haploid, classical genetics PMID:27780306
- UBP10 (ubiquitin-specific protease UBP10): null, haploid, classical genetics PMID:41481127
- UBP8 (ubiquitin-specific protease UBP8): null, haploid, classical genetics PMID:37844959
- UPC2A: null, haploid, classical genetics PMID:39714155
- YAK1 (serine/threonine protein kinase YAK1): null, haploid, classical genetics PMID:15686569
- YOR1 (ATP-binding cassette transporter YOR1): null, haploid, large-scale survey, significant defects in biofilm formation PMID:24945925
